Organism: Homo sapiens
Source: Human Phenotype Ontology gene annotations

Genes with this phenotype in their diseases (1):
- SERPINA1 (serpin family A member 1): alpha 1-antitrypsin deficiency (OMIM:613490)

Phenotype: Panacinar emphysema
Panacinar emphysema involves all portions of the acinus and secondary pulmonary lobule more or less uniformly. It predominates in the lower lobes and is the form of emphysema associated with1-antitrypsin deficiency. CT scans show a generalized decrease of the lung parenchyma with a decrease in the caliber of blood vessels in the affected lung. Severe panacinar emphysema may coexist and merge with severe centrilobular emphysema. The appearance of feature less decreased attenuation may be indistinguishable from severe constrictive obliterative bronchiolitis.
Identifier: HP:0032967
Parent terms: is a Emphysema
